Organism: Saccharomyces cerevisiae S288C
Source: Saccharomyces Genome Database phenotype annotations

Genes whose perturbation gives this phenotype (1):
- TOM20 (TOM complex receptor protein TOM20): null, classical genetics, nonfermentable carbon source PMID:8223428; null, classical genetics, nonfermentable carbon source PMID:8195170

Phenotype: respiratory growth: absent (ethanol |-lactate)
Parent terms: is a respiratory growth: absent
